Gene class: Elevated expression in Gallbladder cancer (cell line group)
Species: Homo sapiens
Database: Human Protein Atlas

Genes (294):
- AADAC: (cancer enhanced, 68.3 nTPM)
- ABO: (cancer enriched, 91.2 nTPM)
- ACVR1C: (cancer enhanced, 6.3 nTPM)
- ADGRD2: (cancer enhanced, 1.1 nTPM)
- ADGRF4: (cancer enhanced, 16.7 nTPM)
- ADGRV1: (cancer enhanced, 26.4 nTPM)
- ADH7 (alcohol dehydrogenase 7 (class IV), mu or sigma polypeptide): (group enriched, 101.9 nTPM)
- ADIRF: (cancer enhanced, 835.4 nTPM)
- AGL: (cancer enriched, 80.4 nTPM)
- AKR1B10: (cancer enriched, 2714.5 nTPM)
- AKR1C1: (cancer enhanced, 872.6 nTPM)
- AKR1C2: (group enriched, 1184.3 nTPM)
- AKR1C3: (cancer enhanced, 1748.7 nTPM)
- ALDH3A1: (cancer enriched, 3329.2 nTPM)
- ALS2CL (ALS2 C-terminal like): (cancer enhanced, 30.5 nTPM)
- ANKRD22 (ankyrin repeat domain 22): (cancer enhanced, 14.7 nTPM)
- ANXA10: (cancer enhanced, 72.6 nTPM)
- AQP3: (cancer enhanced, 403.6 nTPM)
- AQP7B: (cancer enhanced, 1.2 nTPM)
- ARHGEF37: (cancer enhanced, 22.3 nTPM)
- ASPG: (cancer enhanced, 3.0 nTPM)
- BTBD8: (cancer enriched, 10.5 nTPM)
- BTC: (cancer enhanced, 16.7 nTPM)
- C4orf36: (cancer enhanced, 4.9 nTPM)
- CA5A: (cancer enhanced, 1.1 nTPM)
- CABP4 (calcium binding protein 4): (cancer enhanced, 4.1 nTPM)
- CABYR: (cancer enriched, 102.6 nTPM)
- CAPNS2: (group enriched, 6.2 nTPM)
- CARD18: (cancer enhanced, 4.7 nTPM)
- CBR1 (carbonyl reductase 1): (cancer enhanced, 422.3 nTPM)
- CBR3: (cancer enhanced, 105.4 nTPM)
- CCDC192: (cancer enhanced, 1.6 nTPM)
- CCDC197: (cancer enhanced, 1.2 nTPM)
- CCNP: (cancer enhanced, 6.0 nTPM)
- CCSER1: (cancer enhanced, 1.6 nTPM)
- CDC14A: (cancer enhanced, 18.9 nTPM)
- CDC7 (cell division cycle 7): (cancer enriched, 199.8 nTPM)
- CEACAM5: (cancer enhanced, 484.8 nTPM)
- CES1: (cancer enhanced, 389.4 nTPM)
- CFH: (cancer enhanced, 59.2 nTPM)
- CLCA2: (group enriched, 13.2 nTPM)
- CLCN1: (cancer enriched, 3.1 nTPM)
- CLDN4: (cancer enhanced, 992.2 nTPM)
- CNTN1: (cancer enriched, 245.7 nTPM)
- COL28A1: (cancer enhanced, 10.2 nTPM)
- CRYBG2 (crystallin beta-gamma domain containing 2): (cancer enhanced, 15.0 nTPM)
- CSAG1: (cancer enhanced, 88.0 nTPM)
- CSAG2: (cancer enriched, 23.0 nTPM)
- CTAG2: (cancer enhanced, 186.5 nTPM)
- CXCR6: (cancer enhanced, 2.1 nTPM)
- CYP4F11: (cancer enriched, 217.7 nTPM)
- CYP4F3: (cancer enriched, 102.4 nTPM)
- CYP4X1: (cancer enhanced, 8.2 nTPM)
- DBT: (cancer enhanced, 66.5 nTPM)
- DHDH: (cancer enhanced, 6.3 nTPM)
- DHRS9: (cancer enhanced, 144.7 nTPM)
- DIPK1A (divergent protein kinase domain 1A): (cancer enhanced, 81.6 nTPM)
- DNTTIP2: (cancer enhanced, 41.3 nTPM)
- DSC3: (group enriched, 15.6 nTPM)
- DSG3: (cancer enhanced, 47.1 nTPM)
- ENSG00000267881: (cancer enhanced, 1.0 nTPM)
- ENSG00000272297: (group enriched, 1.1 nTPM)
- ENSG00000283761: (cancer enhanced, 6.0 nTPM)
- ENSG00000285082: (cancer enriched, 4.0 nTPM)
- ENSG00000285446: (cancer enhanced, 1.3 nTPM)
- ENSG00000289697: (cancer enhanced, 16.0 nTPM)
- ENTPD3 (ectonucleoside triphosphate diphosphohydrolase 3): (cancer enhanced, 18.5 nTPM)
- ERN2: (group enriched, 8.9 nTPM)
- ESPN: (cancer enhanced, 92.9 nTPM)
- EXTL2: (cancer enhanced, 84.0 nTPM)
- FAM110C: (cancer enhanced, 18.1 nTPM)
- FAM131B: (group enriched, 12.0 nTPM)
- FAM133A: (group enriched, 27.2 nTPM)
- FAT2: (cancer enhanced, 40.3 nTPM)
- FBXW10: (cancer enhanced, 3.7 nTPM)
- FBXW10B: (cancer enhanced, 11.3 nTPM)
- FGF12: (cancer enhanced, 12.8 nTPM)
- FGFBP1: (cancer enhanced, 379.0 nTPM)
- FKBP6: (cancer enhanced, 1.1 nTPM)
- FOXA1: (group enriched, 38.9 nTPM)
- FRRS1: (cancer enriched, 81.2 nTPM)
- FSIP2: (cancer enhanced, 1.2 nTPM)
- FST: (cancer enhanced, 415.0 nTPM)
- FSTL4: (cancer enhanced, 52.3 nTPM)
- FXYD3: (cancer enhanced, 1961.9 nTPM)
- G6PD: (cancer enhanced, 839.6 nTPM)
- GABRG2: (cancer enhanced, 36.0 nTPM)
- GAGE1: (group enriched, 14.2 nTPM)
- GAGE12F: (cancer enhanced, 279.1 nTPM)
- GAGE12G: (cancer enhanced, 208.8 nTPM)
- GAGE13: (cancer enhanced, 159.8 nTPM)
- GAGE2A: (group enriched, 786.9 nTPM)
- GALNT12: (cancer enhanced, 59.9 nTPM)
- GALNT5 (polypeptide N-acetylgalactosaminyltransferase 5): (cancer enhanced, 40.6 nTPM)
- GBP6: (cancer enhanced, 16.3 nTPM)
- GCLC: (cancer enhanced, 429.9 nTPM)
- GCLM: (cancer enriched, 586.6 nTPM)
- GGT6: (cancer enhanced, 13.9 nTPM)
- GJB5: (cancer enhanced, 47.7 nTPM)
- GNGT1: (cancer enhanced, 7.6 nTPM)
- GPC1 (glypican 1): (cancer enhanced, 382.6 nTPM)
- GPHA2: (cancer enhanced, 1.5 nTPM)
- GPR153: (cancer enhanced, 36.0 nTPM)
- GPR87: (cancer enhanced, 70.8 nTPM)
- GPX2: (cancer enhanced, 1245.0 nTPM)
- GRHL3: (cancer enhanced, 37.7 nTPM)
- GRM5: (cancer enriched, 2.6 nTPM)
- HAS3: (cancer enhanced, 185.3 nTPM)
- HCAR1: (cancer enhanced, 16.6 nTPM)
- HCAR3: (cancer enhanced, 6.8 nTPM)
- HDGFL1: (cancer enriched, 1.1 nTPM)
- HES2: (cancer enhanced, 36.3 nTPM)
- HORMAD1 (HORMA domain containing 1): (cancer enhanced, 18.2 nTPM)
- HOXD10 (homeobox D10): (cancer enhanced, 24.8 nTPM)
- HR (HR lysine demethylase and nuclear receptor corepressor): (cancer enhanced, 36.5 nTPM)
- HRCT1: (cancer enhanced, 23.8 nTPM)
- HS3ST6: (cancer enriched, 2.4 nTPM)
- HTR2C: (cancer enhanced, 3.5 nTPM)
- IFNE: (cancer enhanced, 6.1 nTPM)
- IGHD2OR15-2A: (cancer enriched, 1.5 nTPM)
- IGHD2OR15-2B: (cancer enriched, 1.5 nTPM)
- IGHV1-45: (cancer enhanced, 1.1 nTPM)
- IGKV1D-17: (group enriched, 1.0 nTPM)
- IL1A: (cancer enhanced, 98.6 nTPM)
- IL1RN: (cancer enhanced, 164.8 nTPM)
- IL36G: (group enriched, 50.3 nTPM)
- IL4R (interleukin 4 receptor): (cancer enhanced, 139.2 nTPM)
- ILDR1: (cancer enhanced, 12.4 nTPM)
- INA: (cancer enhanced, 58.9 nTPM)
- INKA1: (group enriched, 30.9 nTPM)
- INSL3: (cancer enhanced, 2.5 nTPM)
- IPMK: (cancer enhanced, 26.4 nTPM)
- ITGBL1: (cancer enhanced, 73.5 nTPM)
- KCNH8: (cancer enhanced, 4.0 nTPM)
- KCP: (group enriched, 13.0 nTPM)
- KCTD8: (cancer enhanced, 2.2 nTPM)
- KLHL30: (cancer enhanced, 2.0 nTPM)
- KLK6 (kallikrein related peptidase 6): (cancer enhanced, 349.4 nTPM)
- KRT19: (cancer enhanced, 4070.4 nTPM)
- KRT4: (group enriched, 1422.0 nTPM)
- KRT6A: (cancer enhanced, 2730.0 nTPM)
- KRT6C: (cancer enhanced, 33.2 nTPM)
- KRT74 (keratin 74): (cancer enriched, 3.6 nTPM)
- KRT78 (keratin 78): (cancer enhanced, 1.8 nTPM)
- KRTAP4-1: (cancer enhanced, 2.0 nTPM)
- LAD1: (cancer enhanced, 257.9 nTPM)
- LHFPL4: (group enriched, 12.9 nTPM)
- LHX6: (cancer enriched, 34.4 nTPM)
- LIPH (lipase H): (cancer enhanced, 39.7 nTPM)
- LRRC69: (cancer enhanced, 7.3 nTPM)
- LRRIQ4: (cancer enhanced, 1.2 nTPM)
- LVRN: (cancer enhanced, 1.9 nTPM)
- LYLDT1: (cancer enhanced, 3.4 nTPM)
- MAEL: (group enriched, 7.6 nTPM)
- MAGEA2: (cancer enhanced, 75.8 nTPM)
- MAGEB1: (cancer enhanced, 16.0 nTPM)
- MAGEB2: (cancer enhanced, 66.2 nTPM)
- MAJIN: (cancer enriched, 12.3 nTPM)
- MICALL2: (cancer enhanced, 33.8 nTPM)
- MKRN2OS: (cancer enhanced, 6.3 nTPM)
- MMP28: (cancer enhanced, 55.6 nTPM)
- MST1R: (cancer enhanced, 49.5 nTPM)
- MUC20: (cancer enhanced, 16.8 nTPM)
- MYO3A: (cancer enhanced, 3.5 nTPM)
- MYOM1: (cancer enhanced, 3.2 nTPM)
- NBPF4: (cancer enhanced, 3.2 nTPM)
- NECTIN1: (cancer enhanced, 131.1 nTPM)
- NEFM: (cancer enhanced, 56.7 nTPM)
- NKX1-2: (cancer enhanced, 13.2 nTPM)
- NKX2-8: (cancer enhanced, 9.4 nTPM)
- NLGN4X: (cancer enhanced, 24.2 nTPM)
- NLRP2: (cancer enhanced, 54.6 nTPM)
- NOTCH3 (notch receptor 3): (cancer enhanced, 85.0 nTPM)
- NOXA1 (NADPH oxidase activator 1): (cancer enhanced, 44.1 nTPM)
- NPIPA8: (cancer enhanced, 41.0 nTPM)
- NPNT: (cancer enhanced, 71.1 nTPM)
- NRARP: (cancer enhanced, 51.1 nTPM)
- NUTM1: (group enriched, 1.9 nTPM)
- NXF2: (cancer enhanced, 8.2 nTPM)
- OR8A1: (cancer enhanced, 1.4 nTPM)
- OR8G3: (cancer enhanced, 1.6 nTPM)
- OR9A4 (olfactory receptor family 9 subfamily A member 4): (cancer enhanced, 1.0 nTPM)
- OSGIN1: (cancer enhanced, 134.6 nTPM)
- OTOP2: (cancer enhanced, 2.0 nTPM)
- P2RY1: (cancer enhanced, 11.3 nTPM)
- PADI1 (peptidyl arginine deiminase 1): (group enriched, 19.4 nTPM)
- PALMD: (cancer enhanced, 28.5 nTPM)
- PANX3: (cancer enhanced, 1.4 nTPM)
- PCDH1 (protocadherin 1): (cancer enhanced, 76.0 nTPM)
- PCDHA13: (cancer enhanced, 3.9 nTPM)
- PCDHA3: (cancer enhanced, 3.1 nTPM)
- PCDHA4: (cancer enhanced, 5.9 nTPM)
- PCDHB15: (cancer enhanced, 4.5 nTPM)
- PCDHGB1: (cancer enhanced, 7.9 nTPM)
- PDE4C: (cancer enhanced, 1.1 nTPM)
- PGBDF (plakoglobin binding and degradation factor): (cancer enhanced, 2.1 nTPM)
- PINX1: (cancer enhanced, 2.0 nTPM)
- PLA2G10: (cancer enhanced, 6.0 nTPM)
- PLA2G4F: (cancer enhanced, 3.4 nTPM)
- PLAC1: (cancer enhanced, 6.8 nTPM)
- PLCH2: (cancer enhanced, 17.9 nTPM)
- PLEKHN1: (cancer enhanced, 24.7 nTPM)
- PLLP: (cancer enhanced, 47.5 nTPM)
- PNMA5: (group enriched, 241.3 nTPM)
- POMC: (cancer enhanced, 3.4 nTPM)
- POTEE: (cancer enhanced, 4.0 nTPM)
- POU2AF3: (cancer enhanced, 25.3 nTPM)
- PPL: (cancer enhanced, 108.1 nTPM)
- PPP4R4: (cancer enhanced, 9.6 nTPM)
- PROM2: (cancer enhanced, 80.1 nTPM)
- PRTFDC1: (cancer enhanced, 98.7 nTPM)
- PSMA8: (group enriched, 3.6 nTPM)
- PTAFR: (cancer enhanced, 22.4 nTPM)
- PTK6: (cancer enhanced, 34.3 nTPM)
- PTPRQ: (cancer enhanced, 6.5 nTPM)
- RAB38 (RAB38, member RAS oncogene family): (cancer enhanced, 88.3 nTPM)
- RAET1L (retinoic acid early transcript 1L): (cancer enhanced, 20.6 nTPM)
- RAPGEFL1: (cancer enhanced, 53.8 nTPM)
- RASSF9: (cancer enhanced, 5.2 nTPM)
- RHCG: (group enriched, 21.0 nTPM)
- RNF212: (cancer enhanced, 27.8 nTPM)
- RNF222: (cancer enhanced, 1.1 nTPM)
- RSKR: (cancer enhanced, 4.4 nTPM)
- S100A14: (cancer enhanced, 1004.1 nTPM)
- S100A2: (cancer enhanced, 7682.4 nTPM)
- SASS6: (cancer enhanced, 42.0 nTPM)
- SCEL: (cancer enhanced, 54.0 nTPM)
- SCGB1A1: (group enriched, 111.1 nTPM)
- SCGB3A1: (cancer enhanced, 1.0 nTPM)
- SDC1: (cancer enhanced, 564.7 nTPM)
- SDSL: (cancer enhanced, 77.6 nTPM)
- SEMA3F: (cancer enhanced, 84.1 nTPM)
- SERPINB13: (group enriched, 31.4 nTPM)
- SERPINB2: (cancer enhanced, 326.1 nTPM)
- SFN: (cancer enhanced, 1337.8 nTPM)
- SH3TC2 (SH3 domain and tetratricopeptide repeats 2): (cancer enhanced, 4.4 nTPM)
- SHOC1: (cancer enhanced, 2.8 nTPM)
- SLC16A14: (cancer enhanced, 21.7 nTPM)
- SLC16A8: (cancer enhanced, 4.7 nTPM)
- SLC2A9: (cancer enhanced, 14.0 nTPM)
- SLC35A3: (cancer enriched, 118.3 nTPM)
- SLC44A3: (cancer enhanced, 50.1 nTPM)
- SLC71A1: (cancer enhanced, 187.7 nTPM)
- SLC7A11 (solute carrier family 7 member 11): (cancer enriched, 158.2 nTPM)
- SLCO1B3-SLCO1B7 (SLCO1B3-SLCO1B7 readthrough): (cancer enhanced, 3.0 nTPM)
- SLITRK1: (cancer enhanced, 4.2 nTPM)
- SLPI: (cancer enhanced, 652.3 nTPM)
- SNCG: (cancer enhanced, 231.5 nTPM)
- SNN: (cancer enriched, 123.0 nTPM)
- SNX7: (cancer enriched, 209.1 nTPM)
- SOWAHB: (cancer enhanced, 8.9 nTPM)
- SOX21: (cancer enhanced, 13.8 nTPM)
- SPMAP2: (cancer enhanced, 11.4 nTPM)
- SPOCK3: (cancer enhanced, 17.9 nTPM)
- SPP1: (cancer enhanced, 4186.2 nTPM)
- SPTSSB: (group enriched, 77.8 nTPM)
- SRGAP3: (cancer enhanced, 8.0 nTPM)
- SSX2: (cancer enhanced, 41.0 nTPM)
- SSX2B: (cancer enhanced, 41.9 nTPM)
- STK31 (serine/threonine kinase 31): (cancer enhanced, 1.7 nTPM)
- STX19: (cancer enhanced, 5.9 nTPM)
- SYT5 (synaptotagmin 5): (cancer enhanced, 28.7 nTPM)
- SYTL1: (cancer enhanced, 63.9 nTPM)
- TACSTD2: (cancer enhanced, 603.0 nTPM)
- TAS2R38 (taste 2 receptor member 38): (cancer enhanced, 2.0 nTPM)
- TBX6: (cancer enhanced, 7.5 nTPM)
- TENM1: (cancer enriched, 41.4 nTPM)
- TEX13C: (cancer enriched, 20.5 nTPM)
- TGFBR3: (cancer enriched, 73.8 nTPM)
- TGM5: (cancer enhanced, 6.0 nTPM)
- THBD: (cancer enhanced, 97.2 nTPM)
- THRB: (cancer enhanced, 36.0 nTPM)
- TKTL1: (cancer enhanced, 11.4 nTPM)
- TMEM184A: (cancer enhanced, 72.4 nTPM)
- TMEM40: (cancer enhanced, 63.9 nTPM)
- TMPRSS4: (cancer enhanced, 70.1 nTPM)
- TNNI3: (cancer enhanced, 8.1 nTPM)
- TP63 (tumor protein p63): (cancer enhanced, 194.8 nTPM)
- TRIM29: (cancer enhanced, 155.6 nTPM)
- TRMT13: (cancer enhanced, 92.7 nTPM)
- TRPM6: (cancer enhanced, 2.9 nTPM)
- TSPAN1: (cancer enhanced, 217.9 nTPM)
- TSPAN7: (cancer enhanced, 60.4 nTPM)
- TXNDC11: (cancer enhanced, 119.2 nTPM)
- UGT1A10: (cancer enhanced, 131.7 nTPM)
- UGT1A3 (UDP glucuronosyltransferase family 1 member A3): (cancer enhanced, 3.4 nTPM)
- UGT1A6: (cancer enhanced, 261.8 nTPM)
- UPP1: (cancer enhanced, 125.9 nTPM)
- USH1G: (cancer enhanced, 3.8 nTPM)
- VILL: (cancer enhanced, 57.2 nTPM)
- VSNL1: (cancer enhanced, 112.8 nTPM)
- VWDE (von Willebrand factor D and EGF domains): (cancer enhanced, 11.6 nTPM)
- ZNF644: (cancer enriched, 104.3 nTPM)
- ZNF750: (cancer enhanced, 15.5 nTPM)
